Phenotype: embryonic lethality prior to organogenesis (part 2 of 2)
Species: Mus musculus
Database: Mouse Genome Informatics, Mammalian Phenotype annotations of single-gene genotypes
Description: death prior to the completion of embryo turning (Mus: E9-9.5)
Identifier: MP:0013292
Parent terms: is a embryonic lethality prior to tooth bud stage
Child terms with annotated genes: embryonic lethality before implantation (241); embryonic lethality at implantation (48); embryonic lethality between implantation and placentation (595); embryonic lethality prior to organogenesis, complete penetrance (801); embryonic lethality prior to organogenesis, incomplete penetrance (101)
Further genes annotated only to more specific terms: 672

Genes whose perturbation gives this phenotype, continued:
- Rab11a: Rab11a<tm1b(KOMP)Wtsi>/Rab11a<tm1b(KOMP)Wtsi>
- Rpl7l1: Rpl7l1<tm2b(EUCOMM)Hmgu>/Rpl7l1<tm2b(EUCOMM)Hmgu>
- Znhit2: Znhit2<em1(IMPC)J>/Znhit2<em1(IMPC)J>
- Tbx3: Tbx3<em1(IMPC)Mbp>/Tbx3<em1(IMPC)Mbp>
- Eipr1: Eipr1<em1(IMPC)J>/Eipr1<em1(IMPC)J>
- Gapdh: Gapdh<em1(IMPC)Mbp>/Gapdh<em1(IMPC)Mbp>
- Ddx46: Ddx46<em1(IMPC)Tcp>/Ddx46<em1(IMPC)Tcp>
- Alg14: Alg14<tm2b(EUCOMM)Hmgu>/Alg14<tm2b(EUCOMM)Hmgu>
- Riok1: Riok1<em1(IMPC)J>/Riok1<em1(IMPC)J>
- Mcrs1: Mcrs1<tm1.1(KOMP)Vlcg>/Mcrs1<tm1.1(KOMP)Vlcg>
- Cdipt: Cdipt<tm1b(EUCOMM)Wtsi>/Cdipt<tm1b(EUCOMM)Wtsi>
- Rft1: Rft1<tm1b(KOMP)Wtsi>/Rft1<tm1b(KOMP)Wtsi>
- Srbd1 (S1 RNA binding domain 1): Srbd1<em1(IMPC)J>/Srbd1<em1(IMPC)J>
- Alg11 (ALG11 alpha-1,2-mannosyltransferase): Alg11<tm1.1(KOMP)Vlcg>/Alg11<tm1.1(KOMP)Vlcg>
- Chd4: Chd4<tm1b(EUCOMM)Wtsi>/Chd4<tm1b(EUCOMM)Wtsi>
- Mrpl22: Mrpl22<tm1b(KOMP)Mbp>/Mrpl22<tm1b(KOMP)Mbp>
- Mrm3: Mrm3<tm1.1(KOMP)Vlcg>/Mrm3<tm1.1(KOMP)Vlcg>
- Rnpc3: Rnpc3<em1(IMPC)H>/Rnpc3<em1(IMPC)H>
- Atp6v0d1: Atp6v0d1<tm1b(EUCOMM)Hmgu>/Atp6v0d1<tm1b(EUCOMM)Hmgu>
- Pnkp: Pnkp<em1(IMPC)Mbp>/Pnkp<em1(IMPC)Mbp>
- Ddx24: Ddx24<em1(IMPC)Mbp>/Ddx24<em1(IMPC)Mbp>
- Nedd1: Nedd1<em1(IMPC)H>/Nedd1<em1(IMPC)H>
- Ykt6: Ykt6<em1(IMPC)J>/Ykt6<em1(IMPC)J>
- Pigk: Pigk<em1(IMPC)Bay>/Pigk<em1(IMPC)Bay>
- Vps25: Vps25<tm1.1(KOMP)Vlcg>/Vps25<tm1.1(KOMP)Vlcg>
- Mogs: Mogs<tm1.1(KOMP)Vlcg>/Mogs<tm1.1(KOMP)Vlcg>
- Ilk: Ilk<tm1.1(KOMP)Vlcg>/Ilk<tm1.1(KOMP)Vlcg>
- Mbip: Mbip<em1(IMPC)J>/Mbip<em1(IMPC)J>
- Sfswap: Sfswap<em1(IMPC)J>/Sfswap<em1(IMPC)J>
- Polrmt: Polrmt<tm1.2Arte>/Polrmt<tm1.2Arte> PMID:27532055; Polrmt<em1(IMPC)Mbp>/Polrmt<em1(IMPC)Mbp>
- Pi4ka: Pi4ka<tm1b(EUCOMM)Wtsi>/Pi4ka<tm1b(EUCOMM)Wtsi>
- Pdcd2: Pdcd2<tm1b(EUCOMM)Wtsi>/Pdcd2<tm1b(EUCOMM)Wtsi>
- Jtb: Jtb<tm1b(EUCOMM)Hmgu>/Jtb<tm1b(EUCOMM)Hmgu>
- Toe1: Toe1<tm1.1(KOMP)Vlcg>/Toe1<tm1.1(KOMP)Vlcg>
- Mrps22: Mrps22<tm1.1(KOMP)Vlcg>/Mrps22<tm1.1(KOMP)Vlcg>
- Sap18: Sap18<em1(IMPC)J>/Sap18<em1(IMPC)J>
- Mims1: Fam210a<tm1b(EUCOMM)Wtsi>/Fam210a<tm1b(EUCOMM)Wtsi>
- Ino80b: Ino80b<tm1.1(KOMP)Mbp>/Ino80b<tm1.1(KOMP)Mbp>
- Ndc80: Ndc80<em1(IMPC)J>/Ndc80<em1(IMPC)J>
- Hmbs: Hmbs<tm1b(EUCOMM)Hmgu>/Hmbs<tm1b(EUCOMM)Hmgu>
- Cct5: Cct5<em1(IMPC)Tcp>/Cct5<em1(IMPC)Tcp>
- Zc3h4: Zc3h4<em1(IMPC)Mbp>/Zc3h4<em1(IMPC)Mbp>
- Cdc7: Cdc7<tm1.1(KOMP)Vlcg>/Cdc7<tm1.1(KOMP)Vlcg>
- Nudt21: Nudt21<em1(IMPC)Bay>/Nudt21<em1(IMPC)Bay>
- Eif2s1 (eukaryotic translation initiation factor 2, subunit 1 alpha): Eif2s1<em1(IMPC)Mbp>/Eif2s1<em1(IMPC)Mbp>
- Xpo5: Xpo5<em1(IMPC)Mbp>/Xpo5<em1(IMPC)Mbp>
- Zfp281: Zfp281<em1(IMPC)Mbp>/Zfp281<em1(IMPC)Mbp>
- Sec63: Sec63<tm1b(EUCOMM)Hmgu>/Sec63<tm1b(EUCOMM)Hmgu>
- Exoc4: Exoc4<em1(IMPC)J>/Exoc4<em1(IMPC)J>
- Ndufs2: Ndufs2<em1(IMPC)Tcp>/Ndufs2<em1(IMPC)Tcp>
- Rint1: Rint1<tm1b(KOMP)Wtsi>/Rint1<tm1b(KOMP)Wtsi>
- Nufip1 (nuclear FMR1 interacting protein 1): Nufip1<em1(IMPC)Mbp>/Nufip1<em1(IMPC)Mbp>
- Trit1: Trit1<tm1.1(KOMP)Vlcg>/Trit1<tm1.1(KOMP)Vlcg>
- Ints7: Ints7<em1(IMPC)J>/Ints7<em1(IMPC)J>
- Nifk: Nifk<em1(IMPC)Mbp>/Nifk<em1(IMPC)Mbp>
- Psmd13: Psmd13<em1(IMPC)J>/Psmd13<em1(IMPC)J>
- Ttk: Ttk<em1(IMPC)J>/Ttk<em1(IMPC)J>
- Kansl3: Kansl3<em1(IMPC)J>/Kansl3<em1(IMPC)J>
- Pold3: Pold3<tm1b(EUCOMM)Wtsi>/Pold3<tm1b(EUCOMM)Wtsi>
- Arih1: Arih1<em1(IMPC)Tcp>/Arih1<em1(IMPC)Tcp>
- Ptpn14: Ptpn14<tm1.1(KOMP)Vlcg>/Ptpn14<tm1.1(KOMP)Vlcg>
- Hars2: Hars2<em1(IMPC)J>/Hars2<em1(IMPC)J>
- Polr1b: Polr1b<em1(IMPC)Tcp>/Polr1b<em1(IMPC)Tcp>
- Foxred1: Foxred1<em1(IMPC)Bay>/Foxred1<em1(IMPC)Bay>
- Sephs2: Sephs2<em1(IMPC)Mbp>/Sephs2<em1(IMPC)Mbp>
- Tpk1: Tpk1<em1(IMPC)J>/Tpk1<em1(IMPC)J>
- Chmp6: Chmp6<tm1b(KOMP)Wtsi>/Chmp6<tm1b(KOMP)Wtsi>
- Thoc3: Thoc3<em1(IMPC)J>/Thoc3<em1(IMPC)J>
- Fam32a: Fam32a<em1(IMPC)Mbp>/Fam32a<em1(IMPC)Mbp>
- Prim1: Prim1<em1(IMPC)J>/Prim1<em1(IMPC)J>
- Adsl: Adsl<tm1b(KOMP)Wtsi>/Adsl<tm1b(KOMP)Wtsi>
- Cox15: Cox15<tm1.1(KOMP)Vlcg>/Cox15<tm1.1(KOMP)Vlcg>
- Ttc1: Ttc1<em1(IMPC)Mbp>/Ttc1<em1(IMPC)Mbp>
- Mrps5: Mrps5<tm1b(EUCOMM)Wtsi>/Mrps5<tm1b(EUCOMM)Wtsi>
- Ppil1: Ppil1<em1(IMPC)Mbp>/Ppil1<em1(IMPC)Mbp>
- Atp5po: Atp5po<tm1.1(KOMP)Vlcg>/Atp5po<tm1.1(KOMP)Vlcg>
- Odc1: Odc1<tm1b(EUCOMM)Hmgu>/Odc1<tm1b(EUCOMM)Hmgu>
- Ash2l: Ash2l<tm1b(EUCOMM)Wtsi>/Ash2l<tm1b(EUCOMM)Wtsi>
- Cactin: Cactin<em1(IMPC)Ccpcz>/Cactin<em1(IMPC)Ccpcz>
- Pop7: Pop7<em1(IMPC)J>/Pop7<em1(IMPC)J>
- Coq3: Coq3<em1(IMPC)J>/Coq3<em1(IMPC)J>
- Ncbp2 (nuclear cap binding protein subunit 2): Ncbp2<em1(IMPC)J>/Ncbp2<em1(IMPC)J>
- Cpsf3: Cpsf3<tm1b(EUCOMM)Wtsi>/Cpsf3<tm1b(EUCOMM)Wtsi>
- Eid2b (EP300 interacting inhibitor of differentiation 2B): Eid2b<em1(IMPC)J>/Eid2b<em1(IMPC)J>
- Eprs1: Eprs1<tm1b(EUCOMM)Hmgu>/Eprs1<tm1b(EUCOMM)Hmgu>
- Snrnp200: Snrnp200<tm1b(KOMP)Mbp>/Snrnp200<tm1b(KOMP)Mbp>
- Gins3: Gins3<em1(IMPC)Tcp>/Gins3<em1(IMPC)Tcp>
- Ubiad1: Ubiad1<em1(IMPC)J>/Ubiad1<em1(IMPC)J>
- Ddost: Ddost<tm1.1(KOMP)Vlcg>/Ddost<tm1.1(KOMP)Vlcg>
- Stx18: Stx18<tm2b(KOMP)Wtsi>/Stx18<tm2b(KOMP)Wtsi>
- Atp6v1c1: Atp6v1c1<tm1b(NCOM)Mfgc>/Atp6v1c1<tm1b(NCOM)Mfgc>
- Dap3: Dap3<em1(IMPC)J>/Dap3<em1(IMPC)J>
- Rab10: Rab10<em1(IMPC)J>/Rab10<em1(IMPC)J>
- Tbcc: Tbcc<em1(IMPC)J>/Tbcc<em1(IMPC)J>
- Tmem237: Tmem237<tm1b(EUCOMM)Hmgu>/Tmem237<tm1b(EUCOMM)Hmgu>
- Wee1: Wee1<tm1b(EUCOMM)Wtsi>/Wee1<tm1b(EUCOMM)Wtsi>
- Gps1: Gps1<tm1b(KOMP)Wtsi>/Gps1<tm1b(KOMP)Wtsi>
- Kars1: Kars1<tm2b(EUCOMM)Hmgu>/Kars1<tm2b(EUCOMM)Hmgu>
- Mrpl33: Mrpl33<tm1b(KOMP)Wtsi>/Mrpl33<tm1b(KOMP)Wtsi>
- Bdp1: Bdp1<em1(IMPC)Tcp>/Bdp1<em1(IMPC)Tcp>
- Ptpmt1 (protein tyrosine phosphatase, mitochondrial 1): Ptpmt1<tm1.1(KOMP)Vlcg>/Ptpmt1<tm1.1(KOMP)Vlcg>
- Sf3b3: Sf3b3<em1(IMPC)J>/Sf3b3<em1(IMPC)J>
- Ric8a: Ric8a<tm1b(KOMP)Wtsi>/Ric8a<tm1b(KOMP)Wtsi>
- Adss2 (adenylosuccinate synthase 2): Adss2<tm1b(EUCOMM)Wtsi>/Adss2<tm1b(EUCOMM)Wtsi>
- Msto1: Msto1<em1(IMPC)Tcp>/Msto1<em1(IMPC)Tcp>
- Scfd1: Scfd1<em1(IMPC)Tcp>/Scfd1<em1(IMPC)Tcp>
- Eif2s2: Eif2s2<em3(IMPC)Bay>/Eif2s2<em3(IMPC)Bay>
- Rbbp4: Rbbp4<em1(IMPC)Mbp>/Rbbp4<em1(IMPC)Mbp>
- Ints8 (integrator complex subunit 8): Ints8<em1(IMPC)Tcp>/Ints8<em1(IMPC)Tcp>
- Tonsl: Tonsl<em1(IMPC)Bay>/Tonsl<em1(IMPC)Bay>
- Cox4i1: Cox4i1<tm1.1(KOMP)Vlcg>/Cox4i1<tm1.1(KOMP)Vlcg>
- Rps20 (ribosomal protein S20): Rps20<em1(IMPC)Bay>/Rps20<em1(IMPC)Bay>
- Dcps: Dcps<tm1b(EUCOMM)Hmgu>/Dcps<tm1b(EUCOMM)Hmgu>
- Elovl4: Elovl4<tm2b(EUCOMM)Hmgu>/Elovl4<tm2b(EUCOMM)Hmgu>
- Zfp622 (zinc finger protein 622): Zfp622<em1(IMPC)J>/Zfp622<em1(IMPC)J>
- Pam16: Pam16<tm1b(EUCOMM)Wtsi>/Pam16<tm1b(EUCOMM)Wtsi>
- Polr3a: Polr3a<em2(IMPC)Tcp>/Polr3a<em2(IMPC)Tcp>
- Mvk: Mvk<em1(IMPC)Tcp>/Mvk<em1(IMPC)Tcp>
- Lss: Lss<tm1b(KOMP)Wtsi>/Lss<tm1b(KOMP)Wtsi>
- Wdhd1: Wdhd1<em1(IMPC)Bay>/Wdhd1<em1(IMPC)Bay>
- Gemin5: Gemin5<em1(IMPC)H>/Gemin5<em1(IMPC)H>
- Get4 (golgi to ER traffic protein 4): Get4<em1(IMPC)Bay>/Get4<em1(IMPC)Bay>
- Iars2: Iars2<em1(IMPC)Tcp>/Iars2<em1(IMPC)Tcp>
- Pdss1 (prenyl (solanesyl) diphosphate synthase, subunit 1): Pdss1<em1(IMPC)Mbp>/Pdss1<em1(IMPC)Mbp>
- Mrps18c: Mrps18c<tm1.1(KOMP)Vlcg>/Mrps18c<tm1.1(KOMP)Vlcg>
- Afg2a: Afg2a<tm1b(KOMP)Wtsi>/Afg2a<tm1b(KOMP)Wtsi>
- Vezt: Vezt<tm1b(EUCOMM)Hmgu>/Vezt<tm1b(EUCOMM)Hmgu>
- Cinp: Cinp<tm1.1(KOMP)Vlcg>/Cinp<tm1.1(KOMP)Vlcg>
- Romo1: Romo1<em1(IMPC)Kmpc>/Romo1<em1(IMPC)Kmpc>
- Rpe: Rpe<em1(IMPC)Mbp>/Rpe<em1(IMPC)Mbp>
- Fth1: Fth1<tm1.1(KOMP)Vlcg>/Fth1<tm1.1(KOMP)Vlcg>
- Atp6v1d: Atp6v1d<tm1b(EUCOMM)Hmgu>/Atp6v1d<tm1b(EUCOMM)Hmgu>
- Atrip (ATR interacting protein): Atrip<tm1b(KOMP)Wtsi>/Atrip<tm1b(KOMP)Wtsi>
- Cdc37 (cell division cycle 37): Cdc37<em1(IMPC)J>/Cdc37<em1(IMPC)J>
- Srsf11: Srsf11<tm1b(EUCOMM)Wtsi>/Srsf11<tm1b(EUCOMM)Wtsi>
- Bysl: Bysl<em1(IMPC)Ccpcz>/Bysl<em1(IMPC)Ccpcz>
- Ndufa9: Ndufa9<em1(IMPC)J>/Ndufa9<em1(IMPC)J>
- Alg2: Alg2<tm1.1(KOMP)Vlcg>/Alg2<tm1.1(KOMP)Vlcg>
- Dstn: Dstn<tm1b(KOMP)Wtsi>/Dstn<tm1b(KOMP)Wtsi>
- Sox2: Sox2<em1(IMPC)Mbp>/Sox2<em1(IMPC)Mbp>
- Lamtor1: Lamtor1<tm1b(KOMP)Wtsi>/Lamtor1<tm1b(KOMP)Wtsi>
- Ylpm1: Ylpm1<tm1b(KOMP)Wtsi>/Ylpm1<tm1b(KOMP)Wtsi>
- Ndufs7: Ndufs7<tm1b(EUCOMM)Hmgu>/Ndufs7<tm1b(EUCOMM)Hmgu>
- Trappc1: Trappc1<em1(IMPC)Mbp>/Trappc1<em1(IMPC)Mbp>
- Gmps: Gmps<em1(IMPC)Tcp>/Gmps<em1(IMPC)Tcp>
- Bcs1l: Bcs1l<tm1.1(KOMP)Vlcg>/Bcs1l<tm1.1(KOMP)Vlcg>
- Smarcb1: Smarcb1<tm1b(EUCOMM)Hmgu>/Smarcb1<tm1b(EUCOMM)Hmgu>
- Dnajc9: Dnajc9<tm1.1(KOMP)Vlcg>/Dnajc9<tm1.1(KOMP)Vlcg>
- Ankfy1: Ankfy1<tm1b(KOMP)Mbp>/Ankfy1<tm1b(KOMP)Mbp>
- Cct7: Cct7<em1(IMPC)J>/Cct7<em1(IMPC)J>
- Dhx8: Dhx8<em1(IMPC)Mbp>/Dhx8<em1(IMPC)Mbp>
- Slc39a10: Slc39a10<em1(IMPC)J>/Slc39a10<em1(IMPC)J>
- Wdr33: Wdr33<em1(IMPC)Tcp>/Wdr33<em1(IMPC)Tcp>
- Fgf4: Fgf4<em1(IMPC)H>/Fgf4<em1(IMPC)H>
- Mob4: Mob4<em1(IMPC)J>/Mob4<em1(IMPC)J>
- Ube2i: Ube2i<em1(IMPC)J>/Ube2i<em1(IMPC)J>
- Ndufv1: Ndufv1<tm1.1(KOMP)Vlcg>/Ndufv1<tm1.1(KOMP)Vlcg>
- Nsl1: Nsl1<em1(IMPC)J>/Nsl1<em1(IMPC)J>
- Ccdc174: Ccdc174<em1(IMPC)Bay>/Ccdc174<em1(IMPC)Bay>
- Slc22a5: Slc22a5<em1(IMPC)Bay>/Slc22a5<em1(IMPC)Bay>
- Ahcy: Ahcy<tm1b(EUCOMM)Hmgu>/Ahcy<tm1b(EUCOMM)Hmgu>
- Tkt: Tkt<em1(IMPC)H>/Tkt<em1(IMPC)H>
- H2az1: H2az1<em1(IMPC)J>/H2az1<em1(IMPC)J>
- Atp2b1: Atp2b1<tm1b(KOMP)Wtsi>/Atp2b1<tm1b(KOMP)Wtsi>
- Slc39a4: Slc39a4<tm1.1(KOMP)Wtsi>/Slc39a4<tm1.1(KOMP)Wtsi>
- Armc7: Armc7<tm1.1(KOMP)Wtsi>/Armc7<tm1.1(KOMP)Wtsi>
- Nsrp1 (nuclear speckle regulatory protein 1): Nsrp1<em1(IMPC)Mbp>/Nsrp1<em1(IMPC)Mbp>
- Ppie: Ppie<em1(IMPC)Tcp>/Ppie<em1(IMPC)Tcp>
- Lsm8: Lsm8<em1(IMPC)Mbp>/Lsm8<em1(IMPC)Mbp>
- Wdr73: Wdr73<em1(IMPC)J>/Wdr73<em1(IMPC)J>
- Hlcs: Hlcs<em1(IMPC)J>/Hlcs<em1(IMPC)J>
- Ctdp1: Ctdp1<em1(IMPC)Kmpc>/Ctdp1<em1(IMPC)Kmpc>
- Atp6v1b2: Atp6v1b2<tm1b(KOMP)Wtsi>/Atp6v1b2<tm1b(KOMP)Wtsi>
- Dctn6: Dctn6<em1(IMPC)J>/Dctn6<em1(IMPC)J>
- Ly6l: Ly6l<em1(IMPC)Tcp>/Ly6l<em1(IMPC)Tcp>
- Borcs6: Borcs6<tm1.1(KOMP)Vlcg>/Borcs6<tm1.1(KOMP)Vlcg>
- Poglut1: Poglut1<em1(IMPC)Bay>/Poglut1<em1(IMPC)Bay>
- Med28 (mediator complex subunit 28): Med28<tm1.1(KOMP)Vlcg>/Med28<tm1.1(KOMP)Vlcg>
- Polr3b: Polr3b<em7(IMPC)Tcp>/Polr3b<em7(IMPC)Tcp>
- Xpo1: Xpo1<em1(IMPC)Mbp>/Xpo1<em1(IMPC)Mbp>
- Ctps1: Ctps1<em1(IMPC)Tcp>/Ctps1<em1(IMPC)Tcp>
- Tardbp: Tardbp<tm1b(EUCOMM)Wtsi>/Tardbp<tm1b(EUCOMM)Wtsi>
- Kmt2d: Kmt2d<Gt(RRT024)Byg>/Kmt2d<Gt(RRT024)Byg> PMID:25346535
- Aurkaip1 (aurora kinase A interacting protein 1): Aurkaip1<em1(IMPC)Bay>/Aurkaip1<em1(IMPC)Bay>
- Idh3a: Idh3a<em1(IMPC)Kmpc>/Idh3a<em1(IMPC)Kmpc>
- Washc4: Washc4<em1(IMPC)J>/Washc4<em1(IMPC)J>
- Skic2: Skic2<tm2b(EUCOMM)Wtsi>/Skic2<tm2b(EUCOMM)Wtsi>
- Crcp: Crcp<em1(IMPC)J>/Crcp<em1(IMPC)J>
- Slc39a7: Slc39a7<tm1.1(KOMP)Mbp>/Slc39a7<tm1.1(KOMP)Mbp>
- Coasy: Coasy<em1(IMPC)H>/Coasy<em1(IMPC)H>
- Afdn: Afdn<em1(IMPC)Mbp>/Afdn<em1(IMPC)Mbp>
- Prkcsh: Prkcsh<tm1.1(KOMP)Vlcg>/Prkcsh<tm1.1(KOMP)Vlcg>
- Rad54l2: Rad54l2<em1(IMPC)Tcp>/Rad54l2<em1(IMPC)Tcp>
- Mia2: Mia2<tm1.1Zhxu>/Mia2<tm1.1Zhxu> PMID:27311593
- Pola2: Pola2<tm1b(KOMP)Mbp>/Pola2<tm1b(KOMP)Mbp>
- Btf3: Btf3<em1(IMPC)Tcp>/Btf3<em1(IMPC)Tcp>
- Tmem41b: Tmem41b<tm1b(KOMP)Wtsi>/Tmem41b<tm1b(KOMP)Wtsi>
- Polr2h (polymerase (RNA) II (DNA directed) polypeptide H): Polr2h<tm1.1(KOMP)Wtsi>/Polr2h<tm1.1(KOMP)Wtsi>
- Ska2: Ska2<tm1b(KOMP)Wtsi>/Ska2<tm1b(KOMP)Wtsi>
- Preb: Preb<em1(IMPC)J>/Preb<em1(IMPC)J>
- Fbxw16: Fbxw16<em1(IMPC)Ccpcz>/Fbxw16<em1(IMPC)Ccpcz>
- Atp6v1h: Atp6v1h<em1(IMPC)Bay>/Atp6v1h<em1(IMPC)Bay>
- Nadk: Nadk<em2(IMPC)Bay>/Nadk<em2(IMPC)Bay>
- Mrpl51: Mrpl51<tm1.1(KOMP)Vlcg>/Mrpl51<tm1.1(KOMP)Vlcg>
- Ddx54: Ddx54<tm1.1(KOMP)Vlcg>/Ddx54<tm1.1(KOMP)Vlcg>
- Zc3h8 (zinc finger CCCH type containing 8): Zc3h8<em1(IMPC)Ccpcz>/Zc3h8<em1(IMPC)Ccpcz>
- Cct3: Cct3<em1(IMPC)Tcp>/Cct3<em1(IMPC)Tcp>
- Ctr9: Ctr9<tm1b(EUCOMM)Wtsi>/Ctr9<tm1b(EUCOMM)Wtsi>
- Exosc3: Exosc3<tm1.1(KOMP)Vlcg>/Exosc3<tm1.1(KOMP)Vlcg>
- Gtf2e2: Gtf2e2<tm1b(EUCOMM)Wtsi>/Gtf2e2<tm1b(EUCOMM)Wtsi>
- Aurka: Aurka<tm1b(EUCOMM)Hmgu>/Aurka<tm1b(EUCOMM)Hmgu>
- Aatf: Aatf<em1(IMPC)J>/Aatf<em1(IMPC)J>
- Haus4: Haus4<em1(IMPC)J>/Haus4<em1(IMPC)J>
- Gpx4: Gpx4<tm1.1(KOMP)Vlcg>/Gpx4<tm1.1(KOMP)Vlcg>
- Dpm3 (dolichyl-phosphate mannosyltransferase polypeptide 3): Dpm3<tm1.1(KOMP)Vlcg>/Dpm3<tm1.1(KOMP)Vlcg>
- Chmp3: Chmp3<tm1b(EUCOMM)Hmgu>/Chmp3<tm1b(EUCOMM)Hmgu>
- Mars2: Mars2<tm1.1(KOMP)Vlcg>/Mars2<tm1.1(KOMP)Vlcg>
- Polr2g: Polr2g<em1(IMPC)J>/Polr2g<em1(IMPC)J>
- Snrnp27: Snrnp27<tm1b(EUCOMM)Wtsi>/Snrnp27<tm1b(EUCOMM)Wtsi>
- Dicer1: Dicer1<tm1b(EUCOMM)Wtsi>/Dicer1<tm1b(EUCOMM)Wtsi>
- Mrps25: Mrps25<tm1.1(KOMP)Vlcg>/Mrps25<tm1.1(KOMP)Vlcg>
- Dhx33: Dhx33<tm1b(KOMP)Wtsi>/Dhx33<tm1b(KOMP)Wtsi>
- Tomm70a: Tomm70a<em1(IMPC)J>/Tomm70a<em1(IMPC)J>
- Sec62: Sec62<em1(IMPC)J>/Sec62<em1(IMPC)J>
- Mak16: Mak16<em1(IMPC)J>/Mak16<em1(IMPC)J>
- Yeats2 (YEATS domain containing 2): Yeats2<em1(IMPC)J>/Yeats2<em1(IMPC)J>
- Polr1c (polymerase (RNA) I polypeptide C): Polr1c<em1(IMPC)J>/Polr1c<em1(IMPC)J>
- Tubgcp2 (tubulin, gamma complex component 2): Tubgcp2<em1(IMPC)Tcp>/Tubgcp2<em1(IMPC)Tcp>
- Cenpt: Cenpt<em1(IMPC)Bay>/Cenpt<em1(IMPC)Bay>
- Pyroxd1: Pyroxd1<tm1b(KOMP)Wtsi>/Pyroxd1<tm1b(KOMP)Wtsi>
- Telo2: Telo2<em1(IMPC)J>/Telo2<em1(IMPC)J>
- Pak1ip1 (PAK1 interacting protein 1): Pak1ip1<em1(IMPC)Tcp>/Pak1ip1<em1(IMPC)Tcp>
- Wdr1: Wdr1<tm1b(EUCOMM)Hmgu>/Wdr1<tm1b(EUCOMM)Hmgu>
- Cenpo: Cenpo<tm1b(KOMP)Mbp>/Cenpo<tm1b(KOMP)Mbp>
- Chd1: Chd1<tm1b(KOMP)Wtsi>/Chd1<tm1b(KOMP)Wtsi>
- Vps33a (VPS33A CORVET/HOPS core subunit): Vps33a<em2(IMPC)Tcp>/Vps33a<em2(IMPC)Tcp>
- Mcm4: Mcm4<tm1b(KOMP)Mbp>/Mcm4<tm1b(KOMP)Mbp>
- Cdin1: Cdin1<em1(IMPC)J>/Cdin1<em1(IMPC)J>
- Mvd: Mvd<em1(IMPC)J>/Mvd<em1(IMPC)J>
- Pigo: Pigo<tm1b(EUCOMM)Wtsi>/Pigo<tm1b(EUCOMM)Wtsi>
- Osbp: Osbp<em1(IMPC)Tcp>/Osbp<em1(IMPC)Tcp>
- Taf8: Taf8<tm2b(EUCOMM)Wtsi>/Taf8<tm2b(EUCOMM)Wtsi>
- U2af1: U2af1<em1(IMPC)J>/U2af1<em1(IMPC)J>
- Mrm2: Mrm2<em1(IMPC)Bay>/Mrm2<em1(IMPC)Bay>
- Mettl3: Mettl3<em1(IMPC)Tcp>/Mettl3<em1(IMPC)Tcp>
- Gars1: Gars1<em1(IMPC)Tcp>/Gars1<em1(IMPC)Tcp>
- Atp6v1f: Atp6v1f<em1(IMPC)J>/Atp6v1f<em1(IMPC)J>
- Ppat: Ppat<em1(IMPC)Tcp>/Ppat<em1(IMPC)Tcp>
- Ckap5: Ckap5<tm2b(EUCOMM)Hmgu>/Ckap5<tm2b(EUCOMM)Hmgu>
- Supt4a: Supt4a<tm1b(EUCOMM)Hmgu>/Supt4a<tm1b(EUCOMM)Hmgu>
- Med10: Med10<em1(IMPC)J>/Med10<em1(IMPC)J>
- Ranbp2: Ranbp2<tm1.1(KOMP)Vlcg>/Ranbp2<tm1.1(KOMP)Vlcg>
- Mcl1: Mcl1<em1(IMPC)Mbp>/Mcl1<em1(IMPC)Mbp>
- Vrk1: Vrk1<em1(IMPC)Mbp>/Vrk1<em1(IMPC)Mbp>
- Hdgfl1: Hdgfl1<em1(IMPC)Tcp>/Hdgfl1<em1(IMPC)Tcp>
- Adamts9: Adamts9<tm1b(KOMP)Wtsi>/Adamts9<tm1b(KOMP)Wtsi>
- Eral1: Eral1<em1(IMPC)Bay>/Eral1<em1(IMPC)Bay>
- Noc4l: Noc4l<em1(IMPC)J>/Noc4l<em1(IMPC)J>
- Cdc42 (cell division cycle 42): Cdc42<tm1b(EUCOMM)Hmgu>/Cdc42<tm1b(EUCOMM)Hmgu>
- Rfc1: Rfc1<tm1b(KOMP)Mbp>/Rfc1<tm1b(KOMP)Mbp>
- Alad: Alad<em1(IMPC)Tcp>/Alad<em1(IMPC)Tcp>
- Gcsh: Gcsh<em1(IMPC)H>/Gcsh<em1(IMPC)H>
- Tubgcp4: Tubgcp4<em1(IMPC)J>/Tubgcp4<em1(IMPC)J>
- Wdr36: Wdr36<tm1.1(KOMP)Vlcg>/Wdr36<tm1.1(KOMP)Vlcg>
- Mtpap: Mtpap<tm1.1(KOMP)Vlcg>/Mtpap<tm1.1(KOMP)Vlcg>
- Hnrnpc: Hnrnpc<tm1b(EUCOMM)Hmgu>/Hnrnpc<tm1b(EUCOMM)Hmgu>
- Ube2m: Ube2m<tm1.1(KOMP)Wtsi>/Ube2m<tm1.1(KOMP)Wtsi>
- Mettl14: Mettl14<em1(IMPC)Tcp>/Mettl14<em1(IMPC)Tcp>
- Selenoi: Selenoi<em1.1Prh>/Selenoi<em1.1Prh> PMID:32502470
- Snap23: Snap23<tm1b(EUCOMM)Wtsi>/Snap23<tm1b(EUCOMM)Wtsi>
- Rrm2: Rrm2<tm1b(KOMP)Wtsi>/Rrm2<tm1b(KOMP)Wtsi>
- Utp4: Utp4<em1(IMPC)J>/Utp4<em1(IMPC)J>
- Ncoa5: Ncoa5<tm1.1(KOMP)Mbp>/Ncoa5<tm1.1(KOMP)Mbp>
- Uap1: Uap1<em1(IMPC)Tcp>/Uap1<em1(IMPC)Tcp>
- Plk1: Plk1<tm1b(EUCOMM)Hmgu>/Plk1<tm1b(EUCOMM)Hmgu>
- Ebna1bp2: Ebna1bp2<em1(IMPC)Tcp>/Ebna1bp2<em1(IMPC)Tcp>
- Ddb1: Ddb1<em1(IMPC)Ccpcz>/Ddb1<em1(IMPC)Ccpcz>
- Pmpca: Pmpca<em1(IMPC)J>/Pmpca<em1(IMPC)J>
- Bub1: Bub1<em1(IMPC)Bay>/Bub1<em1(IMPC)Bay>
- Lamtor5: Lamtor5<tm1b(EUCOMM)Hmgu>/Lamtor5<tm1b(EUCOMM)Hmgu>
- Eif2b3: Eif2b3<tm1b(EUCOMM)Hmgu>/Eif2b3<tm1b(EUCOMM)Hmgu>
- Dhx38: Dhx38<em1(IMPC)J>/Dhx38<em1(IMPC)J>
- Coa6: Coa6<em1(IMPC)Ccpcz>/Coa6<em1(IMPC)Ccpcz>
- Pigh: Pigh<tm1.1(KOMP)Vlcg>/Pigh<tm1.1(KOMP)Vlcg>
